Organism: Homo sapiens
Source: Enrichr library Virus-Host PPI P-HIPSTer 2020
Set type: human proteins that interact, or are predicted to interact, with a virus or viral protein
Resource: http://phipster.org/

Genes (36):
- FN1 (fibronectin 1)
- ARHGEF4 (Rho guanine nucleotide exchange factor 4)
- STAT1 (signal transducer and activator of transcription 1)
- BRDT (bromodomain testis associated)
- HSP90AA1 (heat shock protein 90 alpha family class A member 1)
- CSNK2A1 (casein kinase 2 alpha 1)
- VARS1 (valyl-tRNA synthetase 1)
- YWHAG (tyrosine 3-monooxygenase/tryptophan 5-monooxygenase activation protein gamma)
- BRD4 (bromodomain containing 4)
- RBL2 (RB transcriptional corepressor like 2)
- TRIB3 (tribbles pseudokinase 3)
- SYVN1 (synoviolin 1)
- YWHAH (tyrosine 3-monooxygenase/tryptophan 5-monooxygenase activation protein eta)
- TARS1 (threonyl-tRNA synthetase 1)
- CD8A (CD8 subunit alpha)
- PFAS (phosphoribosylformylglycinamidine synthase)
- U2AF2 (U2 small nuclear RNA auxiliary factor 2)
- SFN (stratifin)
- YWHAB (tyrosine 3-monooxygenase/tryptophan 5-monooxygenase activation protein beta)
- RB1 (RB transcriptional corepressor 1)
- CTNNB1 (catenin beta 1)
- SRC (SRC proto-oncogene, non-receptor tyrosine kinase)
- GSK3B (glycogen synthase kinase 3 beta)
- ATM (ATM serine/threonine kinase)
- LILRB1 (leukocyte immunoglobulin like receptor B1)
- STAT3 (signal transducer and activator of transcription 3)
- LRRK2 (leucine rich repeat kinase 2)
- BAG3 (BAG cochaperone 3)
- YWHAE (tyrosine 3-monooxygenase/tryptophan 5-monooxygenase activation protein epsilon)
- RBL1 (RB transcriptional corepressor like 1)
- YWHAZ (tyrosine 3-monooxygenase/tryptophan 5-monooxygenase activation protein zeta)
- ELAVL1 (ELAV like RNA binding protein 1)
- CDK2 (cyclin dependent kinase 2)
- YWHAQ (tyrosine 3-monooxygenase/tryptophan 5-monooxygenase activation protein theta)
- GRB2 (growth factor receptor bound protein 2)
- BRCA1 (BRCA1 DNA repair associated)

Set: Human papillomavirus 133 E2 (gene: E2)
